Set: Purine nucleoside phosphorylase deficiency
Species: Homo sapiens
Database: Enrichr library Rare Diseases AutoRIF Gene Lists
Set type: genes associated with a disease
Resource: https://amp.pharm.mssm.edu/geneshot/

Genes (12):
- CD7 (CD7 molecule)
- ADA (adenosine deaminase)
- HPRT1 (hypoxanthine phosphoribosyltransferase 1)
- PNP (purine nucleoside phosphorylase)
- CD34 (CD34 molecule)
- FAS (Fas cell surface death receptor)
- CD4 (CD4 molecule)
- CA2 (carbonic anhydrase 2)
- APRT (adenine phosphoribosyltransferase)
- TUB (TUB bipartite transcription factor)
- PIP (prolactin induced protein)
- C3 (complement C3)
